Disease: endocrine-cerebro-osteodysplasia syndrome
Species: Xenopus laevis
Database: Alliance of Genome Resources disease annotations
Description: A syndrome that is characterized by multiple congenital defects in endocrine, cerebral, and skeletal systems leading to neonatal mortality; it has material basis in mutation in the gene encoding intestinal cell kinase.
Identifier: DOID:0060641
Synonyms: ECO; ECO syndrome; endocrine-cerebroosteodysplasia
Parent terms: is a autosomal recessive disease; is a syndrome; is a endocrine system disease; is a central nervous system disease
Evidence codes: IEA electronic annotation

Associated genes (1):
- cilk1.L (ciliogenesis associated kinase 1 L homeolog): implicated via orthology, IEA based on CILK1 (Hsa)
